Compound: PHENYL ACETATE
Species: Homo sapiens
Database: DSigDB
Evidence: text mining of abstracts

Genes named with it (4):
- PON2 (paraoxonase 2): PMID 24096087, 22555050, 20176005, 21854764, 22204286, 22881373
- KAT5 (lysine acetyltransferase 5): PMID 22555050, 22265563, 22265563, 21854764, 22204286, 22881373
- CALCR (calcitonin receptor): PMID 20071373, 20447827, 20188080, 22100620, 24103856, 21267547
- PHETA1 (PH domain containing endocytic trafficking adaptor 1): PMID 23265888, 21614503, 23406287, 24856385, 22836214, 24038638
